# tRNA (cytidine-N5)-methyltransferase activity

Organism: Homo sapiens
Source: Gene Ontology annotations
Aspect: molecular function
Evidence codes: EXP inferred from experiment; IBA biological aspect of ancestor; IDA direct assay; IEA electronic annotation; ISS sequence or structural similarity

Catalysis of the reaction: a cytidine in tRNA + S-adenosyl-L-methionine = a 5-methylcytidine in tRNA + S-adenosyl-L-homocysteine + H+. This modification can occur on several residues, including cytidine(34), cytidine(40), cytidine(48), and cytidine(49).

Genes annotated directly (4):
- NSUN2 (NOP2/Sun RNA methyltransferase 2): enables, EXP PMID:17071714; IDA PMID:17071714; IDA PMID:31287866; IDA PMID:34556860; 2 more
- NSUN3 (NOP2/Sun RNA methyltransferase 3): enables, IDA PMID:27214402; IDA PMID:27356879; IDA PMID:27497299; IBA; 1 more
- NSUN6 (NOP2/Sun RNA methyltransferase 6): enables, EXP PMID:26160102; IDA PMID:26160102; IDA PMID:27703015; IDA PMID:28531330; 2 more
- TRDMT1 (tRNA aspartic acid methyltransferase 1): enables, EXP PMID:16424344; EXP PMID:18567810; ISS; IBA; 1 more

Identifier: GO:0016428
Synonyms: tRNA (cytidine-5-)-methyltransferase activity; tRNA (cytosine-5-)-methyltransferase activity
Parent terms: is a tRNA (cytidine) methyltransferase activity
